Organism: Mus musculus
Source: Alliance of Genome Resources curated wild-type expression
Aspect: anatomical structure

Genes expressed here (2):
- Csf2rb (colony stimulating factor 2 receptor, beta, low-affinity (granulocyte-macrophage)): (TS19, RT-PCR) PMID:16890157
- Il3ra (interleukin 3 receptor, alpha chain): (TS19, RT-PCR) PMID:16890157

Further genes annotated to more specific terms (131):
Neurl3, Pecam1, Ccm2, Csrp2, Nr2f2, Mmp2, Igf2r, Lef1, Aff1, Isl1, Flt1, Kit, Acvr1, Vwf, Ccn2, Tagln, Smarca2, Cd34, Aplnr, Epha4, Cxcl15, Csrp1, Pitx1, Gata6, Zfp24,
Mixl1, Sox17, Pitx2, Nos3, Zmiz1, Inhba, Ptprc, Serpinb6b, Kdr, Erg, Samd1, Pdcd10, Itga4, Epor, Ccn1, Acvrl1, Notch4, Tll1, Hand1, Efnb2, Fhl2, Nuak1, Foxc1, Tek, Nfatc1,
Bmpr1b, Rps28, Gja5, Postn, Ephb4, Egfl7, Rag1, Ptprm, Gata2, Ahctf1, Pou5f1, Synm, Fn1, Mtus1, Il3, Elk3, Bmx, Col8a1, Runx1, Mylk, Spn, Aebp1, Itga2b, Adgrg6, Mmp9,
Chst15, Krit1, Stab2, Pcolce, Tbx4, Akr1c6, Bmp4, Neo1, Tgfb1, Ptpn23, Cdkn2a, Mmp14, Tgfb2, Unc5b, Kmt2a, Cdh5, Pdlim7, Msx1, Tmem100, Asb4, Col4a5, Ace, Adam8, Ambp, Rarb,
Tardbp, Mpp1, Popdc2, Abi3bp, Lmna, Acta2, Alx4, Amer1, Gata4, Smarca4, Mki67, Cav1, Timp2, Htra1, Dact2, Tagln2, Ptprb, Edn1, Limk1, Col6a1, Manf, Ccn5, Lyve1, Hhex, Dll4,
Aoc3, Gnas, Slit3, Mecom, Twist1, Abhd2

Structure: umbilical or vitelline vessel
Identifier: EMAPA:36034
Parent terms: part of mouse
Child terms with annotated genes: umbilical blood vessel (104); vitelline blood vessel (53)
